# establishment of cell polarity involved in ameboidal cell migration

Organism: Danio rerio
Source: Gene Ontology annotations
Aspect: biological process
Evidence codes: IBA biological aspect of ancestor

The specification and formation of anisotropic intracellular organization that contributes to the self-propelled directed movement of an ameboid cell.

Genes annotated directly: involved in, IBA (4):
- amotl1 (angiomotin like 1)
- amotl2b (angiomotin like 2b)
- amotl2a (angiomotin like 2a)
- amot (angiomotin)

Further genes annotated to more specific terms (1):
- cdh1 (cadherin 1, type 1, E-cadherin (epithelial))

Identifier: GO:0003365
Parent terms: is a establishment of cell polarity; part of ameboidal-type cell migration
Child terms with annotated genes: cell-cell adhesion involved in ameboidal cell migration (1); establishment of cell polarity involved in gastrulation cell migration (1)
